# Pyruvate metabolism

Organism: Mus musculus
Source: PANTHER Pathway, Enrichment Map gene sets
Note: members projected from human orthologs

Genes (10):
- Cs (citrate synthase)
- Clybl (citrate lyase beta like)
- Pck1 (phosphoenolpyruvate carboxykinase 1, cytosolic)
- Pcx (pyruvate carboxylase)
- Pklr (pyruvate kinase liver and red blood cell)
- Pdha2 (pyruvate dehydrogenase E1 alpha 2)
- Pdha1 (pyruvate dehydrogenase E1 alpha 1)
- Pkm (pyruvate kinase, muscle)
- Acly (ATP citrate lyase)
- Me1 (malic enzyme 1, NADP(+)-dependent, cytosolic)

Identifier: P02772
